PIGW (Homo sapiens): relations recorded in MSigDB transcription factor motif sets

PIGW has its expression controlled by EBF2; ELF2; ELK1; ESR1; GABPA; GABPB2; HIF1A; MAX; MAZ; MYC; MYOD1; OR5I1; RFX1; SP1; TCF3.